# positive regulation of synaptic transmission, glycinergic

Organism: Gallus gallus
Source: Gene Ontology annotations
Aspect: biological process
Evidence codes: IEA electronic annotation

Any process that activates or increases the frequency, rate or extent of glycinergic synaptic transmission. Glycinergic synaptic transmission is the process of communication from a neuron to another neuron across a synapse using the neurotransmitter glycine.

Genes annotated directly (1):
- SLC7A10 (solute carrier family 7 member 10): involved in, IEA

Identifier: GO:0060094
Synonyms: positive regulation of glycinergic synaptic transmission
Parent terms: is a positive regulation of synaptic transmission; is a regulation of synaptic transmission, glycinergic
Regulates: positively regulates synaptic transmission, glycinergic
